Gene set: modulation of chemical synaptic transmission (GO:0050804)
Species: Caenorhabditis elegans
Database: WormEnrichr library GO Biological Process 2018
Set type: genes annotated to a Gene Ontology biological process

Genes (35):
- unc-10 (Rab-3-interacting molecule unc-10)
- casy-1 (Calsyntenin C-terminal domain-containing protein;Secreted calsyntenin-1)
- hpo-9 (BTB/POZ domain-containing protein 9)
- mig-2 (Ras-related C3 botulinum toxin substrate 1;Signal recognition particle protein)
- glr-8 (Ionotropic glutamate receptor L-glutamate and glycine-binding domain-containing protein)
- unc-17 (Vesicular acetylcholine transporter unc-17)
- glr-5 (GLutamate Receptor family (AMPA))
- abts-1 (Anion exchange protein)
- mig-15 (Serine/threonine-protein kinase mig-15)
- mgl-3 (G-protein coupled receptors family 3 profile domain-containing protein)
- inx-16 (Innexin-16)
- ced-10 (Ras-related protein ced-10)
- rab-3 (Ras-related protein Rab-3)
- glit-1 (Neuroligin-like protein glit-1)
- eat-16 (RGS domain-containing protein;Regulator of G-protein signaling 7)
- fsn-1 (F-box/SPRY domain-containing protein 1)
- mgl-1 (G-protein coupled receptors family 3 profile domain-containing protein;putative metabotropic glutamate receptor mgl-1)
- mgl-2 (G-protein coupled receptors family 3 profile domain-containing protein)
- rpt-6 (26S proteasome regulatory subunit 8)
- cpx-1 (Putative complexin-1)
- glr-6 (Glutamate receptor ionotropic, kainate 2;Ionotropic glutamate receptor C-terminal domain-containing protein)
- glr-4 (GLutamate Receptor family (AMPA))
- kcc-2 (K+/Cl-Cotransporter)
- nlg-1 (Carboxylesterase type B domain-containing protein;Neuroligin-1)
- ric-19 (Resistance to inhibitors of cholinesterase protein 19)
- F56F11.4 (AAA+ ATPase domain-containing protein)
- F35H10.10 (G-protein coupled receptors family 3 profile domain-containing protein)
- unc-73 (CRAL-TRIO domain-containing protein;DH domain-containing protein;Rho guanine nucleotide exchange factor 26;Triple functional domain protein)
- snt-1 (C2 domain-containing protein;Synaptotagmin-1)
- mctp-1 (C2 domain-containing protein)
- glr-3 (Glutamate receptor ionotropic, kainate glr-3)
- C30A5.10 (uncharacterized protein)
- ina-1 (Integrin alpha ina-1)
- egl-3 (Neuroendocrine convertase 2)
- slo-1 (BK channel;Calcium-activated potassium channel slo-1)
